# mevalonate kinase activity

Organism: Xenopus tropicalis
Source: Gene Ontology annotations
Aspect: molecular function
Evidence codes: IEA electronic annotation

Catalysis of the reaction: (R)-mevalonate + ATP = (R)-5-phosphomevalonate + ADP + 2 H+.

Genes annotated directly (1):
- mvk (mevalonate kinase): enables, IEA

Identifier: GO:0004496
Parent terms: is a kinase activity; is a phosphotransferase activity, alcohol group as acceptor
